# IRF4 (interferon regulatory factor 4)

Organism: Homo sapiens
Source: ChEA3 tissue library, all tissues
Content: genes co-expressed with the factor in samples of this tissue

Co-expressed genes (300):
ANKRD33B, IKZF2, IL21R, SEMA7A, CCL22, AICDA, PIK3R6, GPR15, FNBP1, TNFRSF8, TNFRSF13B, FCER2, GPR55, GCSAM, ZBTB32, DUSP2, PPP1R16B, LY75, P2RY10, PAX5, CD80, RUNX3, IKZF3, CD48, CD70,
NFKBIE, ANGPTL6, RFTN1, TLR7, CLEC17A, DUSP5, TBC1D27P, EBI3, TRAF1, TNFRSF17, TIFA, BCL2, IRF5, MAP4K1, MKNK2, MYO1G, CLECL1, MCOLN2, ST6GAL1, CARMIL2, CD22, PTK2B, CD226, TFEB, HMX3,
SLAMF1, TRAF3, TLR10, NFKB2, TNFSF9, PRMT2IP, GADD45B, HLA-DQB1, PIM2, SP140, BHLHE22, WNT10A, CYS1, PTPN6, ENTPD1, ZNF318, IER5, NEK6, HIC1, CD79A, ANXA6, LCP1, EIF2AK3, TSPAN33, STAT1,
CD40, TNFRSF14, FCRLA, BLK, CR2, CCR7, CYTH1, MOB3A, CD19, CH507-9B2.1, MSL3, BIRC3, ASB2, IZUMO4, MSC, CSK, TAP1, NR3C1, HLA-DRB1, ZNF267, MX1, PPAN-P2RY11, GPR132, TRAF4, ZBTB38,
AHRR, ATF5, KLF13, PPAN, TNFRSF13C, DUSP4, HLA-DQA1, EGR2, CARD11, SYNGR2, LRCH1, TACC1, OAS2, PPTC7, P2RX5, HLA-DOA, HVCN1, ZC3H12C, WDFY4, BTLA, SPN, PIK3CD, B3GNT2, TMEM131L, PDCD1,
CIITA, BRD2, BHLHE40, CLEC2D, CYTIP, REL, SNX29, MAP3K14, ADPRH, IGHM, MBD2, NFKB1, BTG2, ZFAT, PI4K2B, LPXN, TNFAIP8, STK4, XXBAC-BPG246D15.9, RNF19A, UBALD2, IRF8, ARID5A, EHD4, HLA-A,
DUSP22, NUP210, DOCK2, CHI3L2, HTT, TXNDC11, GSDME, POU2AF1, HLA-DMB, TNIP1, HMSD, ADAR, BMF, HLA-DRA, TET3, TYK2, SGPP2, FAS, SH3KBP1, RAPGEF1, HLA-DRB3, NRROS, CCDC88B, RP11-330H6.5, IL2RB,
IFI16, SAMD10, OAS1, MZB1, TNFAIP3, HIVEP1, PRDM2, IGHG1, KDM2A, MYO9B, SASH3, CORO1A, CD53, RIC1, NUP153, SPTY2D1, MALT1, RASSF5, LILRB1, RASAL3, CD74, HLA-H, MDFIC, LAPTM5, FMNL3,
PLAGL2, PSD4, RFX5, RAB35, MS4A1, UBE2J1, TP73, HMX2, HLA-DPB1, NOP14, IFI44L, ARHGAP17, SNX25, CMTR1, PMAIP1, DOT1L, RELB, BTAF1, IRF9, CTSH, IRAG2, NAP1L4P1, BATF, PLEK, MYO1E,
NOD2, GRAPL, VOPP1, OAS3, NCKAP1L, CD274, SEPTIN6, RUBCN, SRSF2, ETS1, BLNK, P2RY8, ACTB, SLC43A3, STK38L, ARPC5L, IGLV2-5, CYLD, RASGRP3, DOK3, MTA2, PSME2, ZMAT3, HCLS1, RAC2,
MAP3K5, SWAP70, HLA-B, C20orf204, BTK, RGS1, TRIM25, CCDC88C, SCIMP, BTN2A2, HLA-DPA1, SLC1A4, STAT6, HERPUD1, SOCS1, TMC6, RAP1A, RHOH, SLC15A4, NCOA3, TNF, STAT5A, ARHGAP30, SYVN1, TNFSF14,
MKI67, PIM3, SYNE3, NLRC5, KSR1, ZMIZ2, PRKCD, IL4I1, JAK3, ADCY3, NFKBID, HASPIN, SLAMF6, GRB2, ZBED2, DHX37, AKAP17A, CRYBG1, ZNFX1, PIK3AP1, REPIN1, PPARGC1B, TEC, MOB1A, NCF1
